Gene set: FLC3
Species: Saccharomyces cerevisiae
Database: YeastEnrichr library GO Biological Process 2018
Set type: genes annotated to a Gene Ontology biological process

Genes (49):
AGP1, AGP3, ALR2, ARN1, ARN2, ATR1, BAP2, BAP3, CAN1, CCC2, DTR1, ENA1, ENA2, ENA5, ENB1, ERC1, ERS1, FCY2, FLR1, GIT1, HOL1, HXT10, HXT13, HXT15, HXT3,
HXT6, HXT7, MPH2, MSC2, PMA1, QDR1, QDR2, QDR3, SGE1, SNQ2, SPF1, STE6, THI72, VBA1, VBA2, VBA3, VBA4, VBA5, VHC1, VVS1, YDL199C, YMC2, YOR1, YPK9
